Set: anoxia hypersensitive WBPhenotype:0001380
Species: Caenorhabditis elegans
Database: WormEnrichr library Phenotypes WormBase 2018
Set type: genes associated with a phenotype

Genes (13):
- daf-16 (Forkhead box protein O)
- elo-1 (Long chain fatty acid elongase 1)
- fat-1 (Omega-3 fatty acid desaturase fat-1)
- fat-2 (Delta(12) fatty acid desaturase fat-2;Fatty acid desaturase)
- fat-3 (Delta(6)-fatty-acid desaturase fat-3;Fatty acid desaturase domain-containing protein)
- fat-4 (Delta(5) fatty acid desaturase fat-4)
- fat-5 (Delta(9)-fatty-acid desaturase fat-5)
- fat-6 (Delta(9)-fatty-acid desaturase fat-6)
- fat-7 (Delta(9)-fatty-acid desaturase fat-7)
- gsy-1 (Glycogen)
- hyl-2 (Ceramide synthase hyl-2)
- R13H8.3 (ncRNA)
- R13H8.5 (ncRNA)
